Organism: Homo sapiens
Source: Harmonizome dataset HMDB Metabolites of Enzymes
Set type: metabolite
Association: protein-metabolite associations by manual literature curation
Measurement: association by literature curation

Genes (34):
- PLB1 (phospholipase B1)
- LIPA (lipase A, lysosomal acid type)
- MOGAT2 (monoacylglycerol O-acyltransferase 2)
- APOC3 (apolipoprotein C3)
- P4HB (prolyl 4-hydroxylase subunit beta)
- APOE (apolipoprotein E)
- LIPC (lipase C, hepatic type)
- LPL (lipoprotein lipase)
- CPT1B (carnitine palmitoyltransferase 1B)
- LIPF (lipase F, gastric type)
- LIPG (lipase G, endothelial type)
- MOGAT1 (monoacylglycerol O-acyltransferase 1)
- PNPLA4 (patatin like domain 4, phospholipase and triacylglycerol lipase)
- APOA4 (apolipoprotein A4)
- LIPE (lipase E, hormone sensitive type)
- APOA1 (apolipoprotein A1)
- PNLIP (pancreatic lipase)
- CETP (cholesteryl ester transfer protein)
- MGLL (monoglyceride lipase)
- SLC27A1 (solute carrier family 27 member 1)
- CPT1A (carnitine palmitoyltransferase 1A)
- PNLIPRP1 (pancreatic lipase related protein 1)
- MOGAT3 (monoacylglycerol O-acyltransferase 3)
- MTTP (microsomal triglyceride transfer protein)
- CEL (carboxyl ester lipase)
- DGAT2 (diacylglycerol O-acyltransferase 2)
- APOA5 (apolipoprotein A5)
- PNPLA3 (patatin like domain 3, 1-acylglycerol-3-phosphate O-acyltransferase)
- CD36 (CD36 molecule (CD36 blood group))
- CES1 (carboxylesterase 1)
- APOB (apolipoprotein B)
- DGAT1 (diacylglycerol O-acyltransferase 1)
- PNLIPRP2 (pancreatic lipase related protein 2 (gene/pseudogene))
- CPT2 (carnitine palmitoyltransferase 2)

Gene set: TG(18:1(11Z)/24:1(15Z)/22:4(7Z,10Z,13Z,16Z))
Link: http://www.hmdb.ca/metabolites/HMDB49378
